Transcription factor: EN2 (engrailed homeobox 2)
Species: Homo sapiens
Database: ChEA3 tissue library, pancreas
Content: genes co-expressed with the factor in samples of this tissue

Co-expressed genes (300):
ZNF488, RP11-381E24.1, BORA, HOXA11, SHCBP1, SLCO1B3, CDC6, DUSP5P1, SMC4, KIF18A, PLBD1, TMEM171, CDC45, EZH2, MCM10, C1orf226, CDCA2, DONSON, DSN1, TROAP, TCFL5, RAD51AP1, EXO1, ADORA2B, GEN1,
CDCA7, GJB5, CKAP2L, DBF4, CDK1, ESCO2, POLQ, NUSAP1, NDC80, MTHFD1, BRCA2, BTN2A3P, DSCC1, AURKA, CGREF1, KNSTRN, RAD51, GNL3LP1, FOXM1, GTSE1, E2F8, CDCA3, RAET1K, UBE2C, CKAP2,
CCNE2, AC083899.3, MTFR2, ACER3, KIF14, ACOT7, RFC4, ZIC5, C5orf34, SGO1, NCAPG2, DTL, DIAPH3, CCNB2, KIF23, DKC1, MIS18A, MTBP, EME1, ULBP2, HOXA13, HJURP, AUNIP, DLX1, FANCI,
ASPM, C13orf42, UHRF1, NEK2, FBXO5, LGALS1, PBK, CIP2A, CENPN, MT-CO2, MSX2, RFC3, MKI67, RDM1, NCAPG, DNMT1, TCF19, GNRH1, YDJC, PLCB3, CHAF1A, TK1, NCAPH, RAD54L, TOP1MT,
LRR1, SPDL1, SLC7A5P1, GART, CENPK, NUF2, PSMC3IP, HOXB7, ZIC2, PARPBP, SMC2, DNAAF5, SIX1, PTTG1, MELK, SPC24, CKS1B, ZWINT, WDHD1, C19orf48P, TRAP1, KCTD5, KIF4A, KIF20A, TNFSF9,
RP1-228P16.1, PCNA, KPNA2, PKMYT1, SLC20A1, SLCO1B7, TOX2, TOP2A, BIRC5, DLGAP5, CCNA2, SIX4, ALG8, RP11-545J16.1, NOP58, MCM6, CENPF, FAM86JP, EIF2S2, STAMBPL1, SNORC, NUP85, DHRS11, TRIP13, NTSR1,
DEPDC1, PRC1, CCNB1, MCM3, RAD54B, NCAPD2, UBE2T, E2F7, NUDT1, DDIAS, RFC2, MAPK12, MCM4, LYAR, CCNF, CENPL, KIF18B, DHFRP1, DHFR, DKK1, THOC3, LIN9, ZWILCH, GINS1, NEMP2,
MRGBP, DEPDC7, BCL2L12, NT5E, KIF11, ORC1, FANCM, IFITM1, PHF19, TAP2, STIL, CDCA4, NRM, BUB1, KIF22, NOP2, MSH2, OSR2, CLSPN, PHLDA1, NUDT19, SLC38A1, ZNF887P, SIGMAR1, ATAD2,
MAD2L1, RUVBL2, BLM, HELLS, AURKB, PRRC2A, MRPL15, TSPO, ACTL6A, PALB2, PDSS1, TIMM44, PRR11, KIF20B, TIMCC, BUB3, TICRR, RNASEH2A, NPM1P9, LRRC71, RACGAP1, BZW2, RP11-281P11.1, FIGNL1, OTX1,
PCOLCE2, CENPA, PPIA, RP11-551L14.8, HMGB2, MASTL, E2F1, PRDM8, CDCA7L, CDCA8, BUB1B, ARHGAP11A, RUVBL1, TNFRSF10A, PLK4, BID, L3HYPDH, MCM8, JPT1, TPX2, ATP1B3, NSUN5, CDKN3, PAIP1P1, SACK1D,
PIGW, TCOF1, RP11-667M19.9, CTF1, LBR, PCLAF, CENPW, AHSA1, NOG, ECT2, ATIC, TUFM, TRERF1, RPP40, CENPO, PLCD3, ACOT9, PHB1, SASS6, CHEK1, MORC2, SRSF2, PNPT1, OIP5, TRAIP,
PDHA1, IL9RP3, CIT, LMNB2, RPL39L, SLC35F2, MGAT5B, HTR1D, UCK2, FEN1, HENMT1, TEAD4, NQO1, PAQR4, SUV39H2, DEK, DDX12P, MTHFD1L, CEP55, ESPL1, RP11-381E24.4, IRAK1, KNL1, CALB2, CENPE
